Organism: Homo sapiens
Source: ChEA3 tissue library, circulatory
Content: genes co-expressed with the factor in samples of this tissue

Co-expressed genes (300):
ZNF524 CCDC106 FAAP100 BORCS6 RGS19 NME3 PPP1R35 VPS37D SAMD10 FAM171A2 TEPSIN SELENOO JMJD7 RNF208 TRMT2A PAOX ZNF446 RHPN1 ZNF768 MCRIP1 SLC9A5 TRABD ARRDC1 SHARPIN ZNF653
EFNA3 CPSF1 MAPK12 URAHP PPP1R37 SLC33A2 MPND GPS1 CTXN1 CHMP6 OPRL1 PCSK4 SGSM2 FDXR WDR24 TMEM121 TCEA2 SAXO4 SGSM3 AK1 ZNF205 ABHD8 PTOV1 SSBP4 CCDC61
CERS1 CPTP ENKD1 ZFTRAF1 ZNF581 ZNF771 GAS2L1 SLC45A1 HYAL3 ADAT3 EFNA4 PWWP2B CMTM1 ZNF76 UBTD1 CAPN10 ATG4B DNASE1L2 FBXW9 DUSP8P5 SLC4A11 ELMO3 GALK1 OGFOD2 ESS2
OXLD1 CBARP RFNG TMEM102 KAT2A DGKZ FZR1 ZNF428 VPS9D1 TAFAZZIN LRRC45 LRRC20 SCRN2 ZNF837 HSF1 ABHD17A PEX10 ZGLP1 PRKAR1B TMEM240 CTB-50L17.10 ZBTB45 ARMC7 CACNB3 NYAP1
MMP25 TBC1D22A LRRC75B HSD17B1P1 RP11-34P13.15 CCDC188 GLI4 DNAJC4 NAT14 BBC3 TOP3B MGAT5B NEURL4 TTC36 BTBD2 CTA-963H5.5 CLEC4GP1 SH3GLB2 TPGS1 SPATA20 ZFYVE19 MVB12A SNRNP70 FNDC11 HDAC10
ROM1 PHOSPHO1 POLL FCSK MIR1199 ALOX12 CCDC85B UCKL1 ZBTB17 SIGIRR PIGQ HSD17B1 AC018755.16 DAPK3 ZNF282 GNB3 BCAT2 ZDHHC1 TMEM94 ANKRD23 ANAPC2 ACSF2 HSD17B14 PPOX ACBD4
MACROD1 CSNK1G2 AC129492.1 RAC3 ZNHIT2 TMEM161A PLPPR3 CDH24 ZDHHC8 FBF1 CEP131 SH3GL1P3 TPRN LMNTD2 ZNF579 ENGASE HES7 VILL TMEM259 HCFC1R1 MYL6B ZBTB48 B3GNT8 SGSH BORCS8-MEF2B
RAB11FIP3 CCDC183 RP11-178C3.8 SYNGR2 LMTK3 NADK SNORC CLDN15 TAB1 SH2B1 ZNF358 HS1BP3 NTHL1 FAM3D MINK1 C17orf67 HOXB8 TMEM86B MEN1 HEXIM2 ZNF575 LTB4R2 FAM167B TCF15 B3GALT6
KIFC2 KIAA2013 NUBP2 NPEPL1 XRCC1 UCN TSPEAR TSNAXIP1 EXD3 PNPLA6 FASTK ZNF580 FBXL19 AKAP8L RABEP2 MOSPD3 STARD3 PGLS CTU1 GPAA1P1 AC002398.9 TOR4A RP11-599B13.6 TAF6L MOB2
DNAAF19 NPDC1 GAMT SPHK2 SCNN1D EPOR ABCG4 SPINDOC TSC22D4 NAA80 ANKRD13B DXO BOK PGAP6 FOXO6 ANO8 WBP1 ZNF219 PEX11G DUX4L50 TYK2 POLRMT ANTKMT SLC75A1 EVA1B
FAM53A RNF166 ZNF513 ZNF687 SDCBP2 XKR8 PIAS4 TRIM74 TACSTD2 TMCC2 COMTD1 GFER SSR4P1 TRIM46 NANOS3 MAPK11 TRPV4 GRN ALKBH4 OSBPL7 FBXL9P MAP2K2 MYPOP CTD-2135J3.4 SLC26A11
STK25 MED25 CEL MED16 ZNF444 MAP1LC3A NR2F6 CYSRT1 NISCH C16orf86 AMDHD2 RP11-100G15.7 RP11-302M6.4 HSD11B1L KANK3 ABHD16B SPACDR GPR162 C19orf81 HEXD TUBG2 METTL25B IL17RC MPST ZNF692

Transcription factor: ZNF775 (zinc finger protein 775)
